Organism: Rattus norvegicus
Source: miEAA, GO Annotations indirect mature

microRNAs (1):
rno-miR-200a-3p

microRNA set: negative regulation of epithelial to mesenchymal transition involved in endocardial cushion formation (GO:1905006)
